Relations of Homo sapiens HOXD13 in MSigDB transcription factor motif sets, through Pathway Commons

HOXD13 has its expression controlled by ATP12A; FOXO4; HSF1; IRF1; IRF7; LEF1; NKX2-1; OR5I1; PBX1; SP1; SRF; ZIC2; ZIC3.